GO term: endochondral bone growth
Species: Sus scrofa
Database: Gene Ontology annotations
Description: The increase in size or mass of an endochondral bone that contributes to the shaping of the bone.
Identifier: GO:0003416
Parent terms: is a bone growth
Child terms with annotated genes: growth plate cartilage development (6)
Aspect: biological process
Evidence codes: IEA electronic annotation

Genes annotated directly (2):
- EVC (EvC ciliary complex subunit 1): involved in, IEA
- DDR2 (discoidin domain receptor tyrosine kinase 2): involved in, IEA

Further genes annotated to more specific terms (6):
- CER1 (cerberus 1, DAN family BMP antagonist)
- NPPC (natriuretic peptide C)
- RARG (retinoic acid receptor gamma)
- ATF2 (activating transcription factor 2)
- NPR2 (natriuretic peptide receptor 2)
- SOX9 (SRY-box transcription factor 9)
